GO term: regulation of cell morphogenesis
Species: Dictyostelium discoideum
Database: Gene Ontology annotations
Description: Any process that modulates the frequency, rate or extent of cell morphogenesis. Cell morphogenesis is the developmental process in which the shape of a cell is generated and organized.
Identifier: GO:0022604
Parent terms: is a regulation of anatomical structure morphogenesis
Regulates: regulates cell morphogenesis
Child terms with annotated genes: regulation of cell shape (26)
Aspect: biological process
Evidence codes: IEA electronic annotation; IGI genetic interaction; IMP mutant phenotype

Genes annotated directly (5):
- gefB (Ras guanine nucleotide exchange factor): involved in, IMP PMID:11102804; IEA
- pikA (phosphatidylinositol-4,5-diphosphate 3-kinase): acts upstream of or within, IGI with pikB PMID:19011688
- pikB (phosphatidylinositol-4,5-diphosphate 3-kinase): acts upstream of or within, IGI with pikA PMID:19011688
- pten (3-phosphatidylinositol 3-phosphatase): acts upstream of or within, IMP PMID:19011688
- gefA (Ras guanine nucleotide exchange factor): involved in, IEA

Further genes annotated to more specific terms (25):
ngap, racO, racB, racD, racM, racJ, rac1B, racE, racN, racI, racL, racF2, acaA, racC, racG, pkaC, gemA, racP, racH, racA, mhcA, rac1A, racQ, racF1, rac1C
